Disease: hydrophthalmos
Species: Drosophila melanogaster
Database: Alliance of Genome Resources disease annotations
Description: A primary congenital glaucoma characterized by early onset glaucoma in one or both eyes with elevated intraocular pressure and increased corneal diameter and has symptom early vision loss, increased corneal diameter, and increased corneal thickness. Hydrophthalmus is caused by congenital defects of the trabecular meshwork and anterior chamber angle that block aqueous outflow and raises intraocular pressure, leading to optic nerve atrophy and early vision loss.
Identifier: DOID:11212
Parent terms: is a primary congenital glaucoma; is a open-angle glaucoma; is a Infant, Newborn, Diseases; is a Eye Abnormalities
Child terms with annotated genes: buphthalmos (4)
Evidence codes: IEA electronic annotation

Associated genes (2):
- spo (spook): implicated via orthology, IEA based on CYP1B1 (Hsa)
- spok (spookier): implicated via orthology, IEA based on CYP1B1 (Hsa)

Further genes annotated to more specific terms (2):
croc mgl
